Failure Of Primitive Streak Formation MP:0001693
Mus musculus, Enrichr library MGI Mammalian Phenotype Level 4 2024

Set type: genes associated with a phenotype
Resource: http://www.informatics.jax.org/

Genes (71):
Ndufs8 Smad2 Chd8 Fgfr1 Macf1 Hemk2 Bmp4 Foxd3 Bptf Mrps25 Ext1 Smad4 Myl1 Pik3c3 Srf Prickle1 Cenpo Fastkd5 Tfap2c Clpx Tsg101 Sdhaf2 Nodal Taf13 Hsp90b1
Washc4 Nars2 Dolk Ipo11 Glrx3 Hlcs Bmpr1a Mesd Ndufa9 Ccdc59 Mrps22 Isca1 Nfe2l1 Rab11a Rab10 Ylpm1 Ap2s1 Exosc1 Pnn Dpy30 Tpk1 Wnt3 Mrpl3 Actr8 Trim33
Bcs1l Mrpl44 Mars2 Usp39 Mrps18c Brca1 Cripto Sptssa Trim59 Ddx59 Txnrd1 Acvr1b Pknox1 Ext2 Borcs6 Timm22 Mrpl22 Wls Bmpr2 Ska2 Elof1
